salivary gland adenoid cystic carcinoma
Homo sapiens, Rat Genome Database disease ontology annotations

A salivary gland carcinoma that is characterized by a distinctive pattern in which abnormal nests or cords of epithelial cells surround and/or infiltrate ducts or glandular structures within the affected organ. These structures are typically filled with a mucous-like material or contain abnormal fibrous membranes.

Identifier: DOID:4866
Synonyms: adenoid cystic cancer
Parent terms: is a salivary gland carcinoma; is a adenoid cystic carcinoma
Evidence codes: IDA direct assay; IEP expression pattern

Genes annotated directly (3):
- MTUS1 (microtubule associated scaffold protein 1): disease progression, IEP PMID:25885343
- MIR155 (microRNA 155): disease progression, IEP PMID:28668836
- UCHL1 (ubiquitin C-terminal hydrolase L1): IDA PMID:32120844
